# left ventricular failure

Organism: Xenopus tropicalis
Source: Alliance of Genome Resources disease annotations
Evidence codes: IEA electronic annotation

A congestive heart failure that is characterized by dysfunction of the left ventricle, resulting insufficient delivery of blood to vital organs.

Associated genes (48):
- adora1 (adenosine A1 receptor): marker via orthology, IEA based on Adora1 (Rno)
- ampd1 (adenosine monophosphate deaminase 1): implicated via orthology, IEA based on AMPD1 (Hsa)
- apoe (apolipoprotein E): implicated via orthology, IEA based on APOE (Hsa)
- ckb (creatine kinase, brain): marker via orthology, IEA based on CKB (Hsa)
- ckm (creatine kinase, M-type): marker via orthology, IEA based on CKM (Hsa)
- cs (citrate synthase): marker via orthology, IEA based on Cs (Rno)
- cst8 (cystatin-C): marker via orthology, IEA based on CST3 (Hsa)
- f2 (coagulation factor II, thrombin): marker via orthology, IEA based on F2 (Hsa)
- inmt (indolethylamine N-methyltransferase): marker via orthology, IEA based on NNMT (Hsa)
- LOC100485680 (nicotinamide N-methyltransferase): marker via orthology, IEA based on NNMT (Hsa)
- LOC100485824 (indolethylamine N-methyltransferase): marker via orthology, IEA based on NNMT (Hsa)
- LOC100485981 (nicotinamide N-methyltransferase): marker via orthology, IEA based on NNMT (Hsa)
- LOC100491049 (nicotinamide N-methyltransferase): marker via orthology, IEA based on NNMT (Hsa)
- LOC100491215 (indolethylamine N-methyltransferase): marker via orthology, IEA based on NNMT (Hsa)
- LOC100491286 (nicotinamide N-methyltransferase): marker via orthology, IEA based on NNMT (Hsa)
- LOC100491384 (nicotinamide N-methyltransferase): marker via orthology, IEA based on NNMT (Hsa)
- LOC100491548 (indolethylamine N-methyltransferase): marker via orthology, IEA based on NNMT (Hsa)
- LOC100491890 (nicotinamide N-methyltransferase): marker via orthology, IEA based on NNMT (Hsa)
- LOC100492062 (nicotinamide N-methyltransferase): marker via orthology, IEA based on NNMT (Hsa)
- LOC100492223 (nicotinamide N-methyltransferase): marker via orthology, IEA based on NNMT (Hsa)
- LOC100492889 (nicotinamide N-methyltransferase): marker via orthology, IEA based on NNMT (Hsa)
- LOC100493051 (nicotinamide N-methyltransferase): marker via orthology, IEA based on NNMT (Hsa)
- LOC100496871 (nicotinamide N-methyltransferase): marker via orthology, IEA based on NNMT (Hsa)
- LOC100497161 (nicotinamide N-methyltransferase): marker via orthology, IEA based on NNMT (Hsa)
- LOC100497323 (nicotinamide N-methyltransferase): marker via orthology, IEA based on NNMT (Hsa)
- LOC100497639 (nicotinamide N-methyltransferase): marker via orthology, IEA based on NNMT (Hsa)
- LOC100497944 (nicotinamide N-methyltransferase-like): marker via orthology, IEA based on NNMT (Hsa)
- LOC100498318 (cystatin-like): marker via orthology, IEA based on CST3 (Hsa)
- LOC101731924 (nicotinamide N-methyltransferase): marker via orthology, IEA based on NNMT (Hsa)
- LOC101733847 (nicotinamide N-methyltransferase): marker via orthology, IEA based on NNMT (Hsa)
- LOC101735031 (nicotinamide N-methyltransferase): marker via orthology, IEA based on NNMT (Hsa)
- LOC108645503 (nicotinamide N-methyltransferase): marker via orthology, IEA based on NNMT (Hsa)
- LOC108645664 (nicotinamide N-methyltransferase): marker via orthology, IEA based on NNMT (Hsa)
- LOC116412074 (nicotinamide N-methyltransferase-like): marker via orthology, IEA based on NNMT (Hsa)
- mett (methyltransferase): marker via orthology, IEA based on NNMT (Hsa)
- nnmt (nicotinamide N-methyltransferase): marker via orthology, IEA based on NNMT (Hsa)
- pnmt.2 (phenylethanolamine N-methyltransferase gene 2): marker via orthology, IEA based on NNMT (Hsa)
- pnmtl (phenylethanolamine N-methyltransferase like): marker via orthology, IEA based on NNMT (Hsa)
- ppargc1a (PPARG coactivator 1 alpha): marker via orthology, IEA based on Ppargc1a (Rno)
- slc9a3 (solute carrier family 9 member A3): marker via orthology, IEA based on Slc9a3 (Rno)
- XB5771954 (provisional ortholog of nicotinamide N-methyltransferase): marker via orthology, IEA based on NNMT (Hsa)
- XB5814630 (provisional ortholog of indolethylamine N-methyltransferase): marker via orthology, IEA based on NNMT (Hsa)
- XB5821669 (provisional ortholog of nicotinamide N-methyltransferase): marker via orthology, IEA based on NNMT (Hsa)
- XB5846576 (provisional ortholog of nicotinamide N-methyltransferase): marker via orthology, IEA based on NNMT (Hsa)
- XB5846730 (provisional ortholog of nicotinamide N-methyltransferase): marker via orthology, IEA based on NNMT (Hsa)
- XB5873751 (uncharacterized XB5873751): marker via orthology, IEA based on NNMT (Hsa)
- XB5945007 (provisional ortholog of nicotinamide N-methyltransferase): marker via orthology, IEA based on NNMT (Hsa)
- XB990108 (cystatin-like): marker via orthology, IEA based on CST3 (Hsa)

Identifier: DOID:0051064
Synonyms: left heart failure; left ventricular dysfunction; left ventricular dysfunctions
Parent terms: is a Ventricular Dysfunction
